Calcium Oxalate Nephrolithiasis 1
Homo sapiens, Rat Genome Database disease ontology annotations

A calcium oxalate nephrolithiasis caused by compound heterozygous mutation in the SLC26A1 gene on chromosome 4p16.

Identifier: DOID:9001652
Synonyms: CAON1; SLC26A1-RELATED CONDITION
Parent terms: is a calcium oxalate nephrolithiasis
Evidence codes: IAGP association of genotype and phenotype

Genes annotated directly (1):
- SLC26A1 (solute carrier family 26 member 1): IAGP from OMIM
